Organism: Xenopus tropicalis
Source: Gene Ontology annotations
Aspect: biological process
Evidence codes: IEA electronic annotation

Genes annotated directly (1):
- ddr1: acts upstream of or within, IEA

GO term: collagen-activated tyrosine kinase receptor signaling pathway
The series of molecular signals initiated by collagen binding to its receptor on the surface of a target cell where the receptor possesses tyrosine kinase activity, and ending with the regulation of a downstream cellular process, e.g. transcription.
Identifier: GO:0038063
Synonyms: collagen-activated RTK signaling pathway; collagen-activated tyrosine kinase receptor signalling pathway
Parent terms: is a cell surface receptor protein tyrosine kinase signaling pathway; is a collagen-activated signaling pathway
